Organism: Mus musculus
Source: miEAA, miRTarBase mature

microRNAs (2):
mmu-miR-743a-3p mmu-miR-743b-3p

microRNA set: Ankrd16
